# PARC syndrome

Organism: Homo sapiens
Source: Enrichr library Rare Diseases AutoRIF Gene Lists
Set type: genes associated with a disease
Resource: https://amp.pharm.mssm.edu/geneshot/

Genes (177):
ABCB4, ACE, ACR, AMH, ANGPT1, ANGPT2, APC, ARC, ARX, ASPA, ATM, BAD, BCR, BDNF, BIRC2, BRAF, BRCA1, BRCA2, C2, C3, CA1, CAD, CBS, CCL11, CCL16,
CCL17, CCL18, CCL22, CCL23, CCL3, CCL4, CCL5, CCN2, CCR2, CCR3, CCR5, CCRL2, CD4, CHAT, CIC, CIT, CLDN3, CLIP2, CREBBP, CRP, CTLA4, CXCL11, CXCL9, CYP17A1, DAB1,
DAP, DNER, DRD2, DYRK1A, EP300, EPO, ESR1, FABP4, FAP, FBN1, FERMT1, FES, FEV, FGF5, FIP1L1, FMR1, FRY, FSHR, GCA, GSS, GTF2I, GTF2IRD1, HBA1, HLA-B, HP,
HPN, HRC, HSPH1, ICAM1, ICAM2, ICAM3, IGF2, IL17C, IL33, IL6, IRAK1, JAK2, KCNE1, KCNE4, KCNJ6, KIT, KRAS, LBP, LCN2, LEFTY2, LGI1, LMNA, MAGEL2, MAL, MAPT,
MARS1, MEN1, MIP, MLH1, MMP7, MMUT, MSC, MSH2, MSH6, MTOR, MUSK, MUTYH, MYD88, MYT1L, NDN, NIN, NNT, NODAL, NPHS1, NR3C1, NRXN1, NRXN3, PDF, PDGFRA, PDX1,
PGF, PI15, PI16, PMS2, POLE, POLI, POLL, POR, POT1, PRKN, PRNP, PROM1, PTPN11, RBP4, RCVRN, RFC2, RIOX2, SCD, SLA, SLC25A22, SLC2A1, SLC2A10, SLC2A3, SLPI, SNRPN,
SNURF, SORBS2, SP1, SP3, SP4, SRC, SRI, SSB, STAT3, STK11, STS, TBX5, TG, TGFBR1, TGFBR2, TLE5, TNF, TOP2A, TPP1, TRIP10, UBE3A, UGT1A8, VCAM1, VPS37D, WASF1,
WNT5A, WT1
